Cell type: B cell, Brain, Hodgkin Lymphoma
Species: Mus musculus
Database: CellMarker 2.0
Cell Ontology: CL:0000236
Papers: DropletQC: improved identification of empty droplets and damaged cells in single-cell RNA-seq data. Genome biology 2021 (PMID 34857027)
Tissue: Brain
Condition: Hodgkin Lymphoma

Marker genes (1):
- Ms4a1 (membrane-spanning 4-domains, subfamily A, member 1): experiment (PMID 34857027)
